# Hallux Valgus

Organism: Homo sapiens
Source: Harmonizome dataset DisGeNET Gene-Disease Associations
Set type: disease
Association: gene-disease associations curated from genetic association studies
Measurement: genetic association by data aggregation from genome-wide association and other genetic association studies

Lateral deviation of the great toe (i.e., in the direction of the little toe). (Human Phenotype Ontology, HP_0001822)

Genes (60):
- ACVR1 (activin A receptor type 1)
- AEBP1 (AE binding protein 1)
- AKT1 (AKT serine/threonine kinase 1)
- AMH (anti-Mullerian hormone)
- ATL3 (atlastin GTPase 3)
- ATP6V1B2 (ATPase H+ transporting V1 subunit B2)
- B3GALT6 (beta-1,3-galactosyltransferase 6)
- BAZ1B (bromodomain adjacent to zinc finger domain 1B)
- BMP2 (bone morphogenetic protein 2)
- BMPR1B (bone morphogenetic protein receptor type 1B)
- CBLIF (cobalamin binding intrinsic factor)
- CHRM3 (cholinergic receptor muscarinic 3)
- CHST11 (carbohydrate sulfotransferase 11)
- CLIP2 (CAP-Gly domain containing linker protein 2)
- COL1A2 (collagen type I alpha 2 chain)
- DMRTA1 (DMRT like family A1)
- DYRK1A (dual specificity tyrosine phosphorylation regulated kinase 1A)
- ELN (elastin)
- ERF (ETS2 repressor factor)
- ERMARD (ER membrane associated RNA degradation)
- FGFR2 (fibroblast growth factor receptor 2)
- FGFR3 (fibroblast growth factor receptor 3)
- FHL1 (four and a half LIM domains 1)
- GDF5 (growth differentiation factor 5)
- GTF2I (general transcription factor IIi)
- GTF2IRD1 (GTF2I repeat domain containing 1)
- GZMM (granzyme M)
- HOXD13 (homeobox D13)
- KCNH1 (potassium voltage-gated channel subfamily H member 1)
- KCTD7 (potassium channel tetramerization domain containing 7)
- LIMK1 (LIM domain kinase 1)
- MLXIPL (MLX interacting protein like)
- MYH3 (myosin heavy chain 3)
- NONO (non-POU domain containing octamer binding)
- NUP107 (nucleoporin 107)
- OFD1 (OFD1 centriole and centriolar satellite protein)
- PRDM5 (PR/SET domain 5)
- PTEN (phosphatase and tensin homolog)
- RBBP8 (RB binding protein 8, endonuclease)
- RFC2 (replication factor C subunit 2)
- ROM1 (retinal outer segment membrane protein 1)
- SCARF2 (scavenger receptor class F member 2)
- SF3B4 (splicing factor 3b subunit 4)
- SLC16A2 (solute carrier family 16 member 2)
- SLC29A3 (solute carrier family 29 member 3)
- SLC40A1 (solute carrier family 40 member 1)
- SMC1A (structural maintenance of chromosomes 1A)
- SRY (sex determining region Y)
- TBL2 (transducin beta like 2)
- TMEM201 (transmembrane protein 201)
- TNF (tumor necrosis factor)
- TP63 (tumor protein p63)
- TPSG1 (tryptase gamma 1)
- TRIM8 (tripartite motif containing 8)
- TSPO (translocator protein)
- TTPA (alpha tocopherol transfer protein)
- TWIST1 (twist family bHLH transcription factor 1)
- USP9X (ubiquitin specific peptidase 9 X-linked)
- VDR (vitamin D receptor)
- ZNF469 (zinc finger protein 469)

Link: https://www.disgenet.org/browser/0/1/0/C0018536
